Organism: Homo sapiens
Source: miEAA, NPInter mature

microRNAs (10):
- hsa-miR-4429
- hsa-miR-125a-3p
- hsa-miR-320b
- hsa-miR-138-2-3p
- hsa-miR-4319
- hsa-miR-760
- hsa-miR-320d
- hsa-miR-320c
- hsa-miR-331-3p
- hsa-miR-125b-5p

microRNA set: RP11-688G15.3
